Transcription factor: ZNF414 (zinc finger protein 414)
Species: Homo sapiens
Database: ChEA3 tissue library, prostate
Content: genes co-expressed with the factor in samples of this tissue

Co-expressed genes (300):
BRICD5, MTND4P30, SRPK2P1, FUZ, FOXH1, RP11-315D16.2, NR1I3, RP11-10G12.2, CTC-479C5.12, DEGS2, DGCR6, CTU1, DPP6, RPL21P122, SIX3, P2RY11, RP11-734E19.1, TBCAP3, CTC-260F20.3, RMND5B, DNAJC17, MGC2752, RPL13AP6, GP1BB, SPDYE7P,
RPL23AP57, RP11-480O10.2, YWHAEP1, RP11-90O23.1, SUN3, SLC49A3, RP11-434D2.9, RP11-130L8.3, RP1-296G17.3, RP4-785G19.2, CTC-484M2.1, ANKRD19P, HMGB1P1, RP11-290O12.1, RPL12P27, RPL5P9, PTGDR2, AL354828.1, MESD, METRN, DNASE2, GS1-309P15.4, KRTAP5-4, EMILIN3, RP11-345J4.5,
RP11-542C16.2, NPM1P4, AC111200.2, RPGRIP1, RP11-93O17.2, ST13P2, CTD-2192J16.22, ARID3A, CTD-2090I13.3, RP11-354K4.1, DND1, DHRS7B, SHC1P2, DGAT1, RP11-23E10.4, LL0XNC01-131B10.2, B3GNT4, GABBR2, POLD4, AIPL1, DBIL5P, PHKG1, BRD7P2, ZNF526, RPL12P13,
GINS2, MIEN1, TEKT3, CRLF2, PSMD10P2, RSPH9, CCL15, THOC2, GBP1P1, SLC13A1, DALRD3, CSTL1, AC008686.1, SLA2, RPS8P10, RP11-983G14.3, RP11-692M12.5, TRMT2A, SLC39A4, RNASEK-C17orf49, PPM1N, RPL12P12, SLC25A48, JMJD8, AC091492.2,
FAM133DP, ZNF257, FOXP3, SLC60A2P1, RP5-928E24.4, SMDT1, RPL23AP38, CABP7, RAD9A, RP11-24B13.2, ZNF771, RP11-820K3.2, TIMM50, SH2D7, TMEM223, CHST5, IFT122, RPL5P24, RP11-113I24.1, COPS6, FAM221B, RP11-48B14.1, GAGE1, TM7SF2, LIN7B,
PPP1R27, MMP24, CCDC74BP1, RP11-36C20.1, PPP1R14D, FIMP1, TTC36, KLLN, RPF2, MYL10, AD000671.6, FUT2BP, QTGAL, FRG1FP, MIXL1, SHCBP1L, STK16, ST13P15, RPL13AP3, CCDC34, DLEC1, COA8, BAIAP3, PIGM, RPL5P12,
SUPT4H1, MMAB, TRAPPC5, PTGIR, LYPD4, AC009950.1, AC004953.1, RP11-234N17.1, MRGBP, TMEM239, ALKBH4, SNRNP35, RPSAP75, YBX1P1, ST13P3, EIF5B, HMGN1P38, RAB13, ZFPM1, FIBP, CMB9-22P13.1, KCTD19, PURA, CCDC107, HMGN1P37,
GGTA2P, RP11-43P5.1, STOML1, MGMT, GCDH, SRP72P1, ZNF428, POLR1G, ANKRD16, AC129778.2, ECE2, HMGN1P14, GPATCH1, NCR1, RPL12P42, TREX2, PRR23C, RP11-356M20.2, NAP1L6P, ALKBH7, RP11-691N7.6, NENF, MPV17L2, RP11-701I24.1, RP11-3B12.4,
NDUFS6, KNOP1P4, OR8B6P, ITFG2, PRMT7, WDR55, AC007192.4, HMGB1P5, USP27X, C17orf67, CCDC174, BNIP3P1, SYT14, MNS1, TRIML2, FDX2, TTLL2, OR7E14P, PDE6B, DNAJC30, LIPT2, RP11-628J14.1, FGF8, ARHGAP19-SLIT1, C1orf35,
PDILT, TIMM22, GPR85, CD72, GRK4, PTRH1, HAUS5, EIF5AL1, FRG1EP, NPB, SIL1, EPN3, PHKG2, FAM78A, SLC4A1APP1, LSMEM2, RPS26, FRG1CP, GALNT9, BCDIN3D, BCL7A, TIMM13, CIMIP2A, CWF19L2, NKPD1,
ODAPH, ZNF90P3, MED16, FAM110A, HS3ST1, CTC-454I21.3, HOATZ, HDDC2, WDR83, ZNF688, ZNRD2, UQCC3, ENOX2, CHIAP2, DNAJB12, NDUFA3, TYW2, PECR, GJD2, AC013474.4, ZNF90, SLC5A2, TBCAP2, PIPSL, CCNB3P1,
RP11-54D18.4, MTCO1P25, CENPK, COG7, RP11-804M7.1, ANAPC7, SNRNP48, NQO2, RPL23AP31, POLR3K, NTMT1, RP11-64B16.2, GCC1, PRRG3, RPL13, CEP104, MXD3, ARL14EP, CIAO3, HTATSF1P1, MTND2P12, GAGE12E, SLC7A9, DDX25, C5orf63
